Senescence and Autophagy(Homo sapiens)
Homo sapiens, Harmonizome dataset WikiPathways Pathways 2014

Set type: pathway

Genes (108):
AKT1S1, AMBRA1, ATG10, ATG12, ATG13, ATG14, ATG16L1, ATG3, ATG5, ATG7, BCL2, BECN1, BMI1, BMP2, BRAF, CCL3, CD44, CDC25B, CDKN1A, CDKN1B, CDKN2A, CEBPB, COL10A1, COL1A1, COL3A1,
COMMD3-BMI1, CREG1, CXCL1, CXCL14, CXCL8, E2F1, FKBP8, FN1, GABARAP, GABARAPL1, GABARAPL2, GSK3B, GSN, HMGA1, HRAS, IFI16, IFNB1, IFNG, IGF1, IGF1R, IGFBP3, IGFBP5, IGFBP7, IL1A, IL1B,
IL24, IL3, IL6, IL6R, IL6ST, ING1, ING2, INHBA, INS, IRF1, IRF5, IRF7, JUN, KMT2A, LAMP1, LAMP2, LOC100996792, MAP1LC3A, MAP1LC3B, MAP1LC3C, MAP2K1, MAP2K3, MAPK1, MAPK14, MDM2,
MLST8, MMP14, MTOR, PCNA, PIK3C3, PLAT, PLAU, PTEN, RAF1, RB1, RB1CC1, RNASEL, RSL1D1, SEBOX, SERPINB2, SERPINE1, SH3GLB1, SLC39A1, SLC39A2, SLC39A3, SLC39A4, SMAD3, SMAD4, SPARC, SQSTM1,
SRC, TGFB1, THBS1, TNFSF15, TP53, ULK1, UVRAG, VTN
